Gene list: Hypertrophic disorder of skin, unspecified
Species: Homo sapiens
Database: Enrichr library DisGeNET
Set type: genes associated with a disease
Resource: https://www.disgenet.org

Genes (65):
- AHSA1 (activator of HSP90 ATPase activity 1)
- AIMP2 (aminoacyl tRNA synthetase complex interacting multifunctional protein 2)
- AKAP13 (A-kinase anchoring protein 13)
- ANG (angiogenin)
- ANXA6 (annexin A6)
- BCL2 (BCL2 apoptosis regulator)
- BRAF (B-Raf proto-oncogene, serine/threonine kinase)
- CDC42 (cell division cycle 42)
- CDK2 (cyclin dependent kinase 2)
- CRK (CRK proto-oncogene, adaptor protein)
- CYLD (CYLD lysine 63 deubiquitinase)
- DCTN6 (dynactin subunit 6)
- EDN1 (endothelin 1)
- ESRRG (estrogen related receptor gamma)
- FBXO32 (F-box protein 32)
- FOXO3 (forkhead box O3)
- FSD1 (fibronectin type III and SPRY domain containing 1)
- FSD1L (fibronectin type III and SPRY domain containing 1 like)
- GDE1 (glycerophosphodiester phosphodiesterase 1)
- GNE (glucosamine (UDP-N-acetyl)-2-epimerase/N-acetylmannosamine kinase)
- GRAP2 (GRB2 related adaptor protein 2)
- HDAC2 (histone deacetylase 2)
- HDAC4 (histone deacetylase 4)
- IFI27 (interferon alpha inducible protein 27)
- IL6ST (interleukin 6 cytokine family signal transducer)
- ILK (integrin linked kinase)
- LRPPRC (leucine rich pentatricopeptide repeat containing)
- MAP2K1 (mitogen-activated protein kinase kinase 1)
- MAPK1 (mitogen-activated protein kinase 1)
- MAPK14 (mitogen-activated protein kinase 14)
- MATN1 (matrilin 1)
- MIR150 (microRNA 150)
- MIR21 (microRNA 21)
- MIR23A (microRNA 23a)
- MSTN (myostatin)
- MYOCD (myocardin)
- NDRG2 (NDRG family member 2)
- NPPA (natriuretic peptide A)
- NR0B2 (nuclear receptor subfamily 0 group B member 2)
- PIK3CA (phosphatidylinositol-4,5-bisphosphate 3-kinase catalytic subunit alpha)
- PIK3CB (phosphatidylinositol-4,5-bisphosphate 3-kinase catalytic subunit beta)
- PIK3CD (phosphatidylinositol-4,5-bisphosphate 3-kinase catalytic subunit delta)
- PIK3CG (phosphatidylinositol-4,5-bisphosphate 3-kinase catalytic subunit gamma)
- PIN1 (peptidylprolyl cis/trans isomerase, NIMA-interacting 1)
- POLDIP2 (DNA polymerase delta interacting protein 2)
- PRKAG2 (protein kinase AMP-activated non-catalytic subunit gamma 2)
- PRKD1 (protein kinase D1)
- PRMT5 (protein arginine methyltransferase 5)
- PRRT2 (proline rich transmembrane protein 2)
- PSMD9 (proteasome 26S subunit, non-ATPase 9)
- PTPN11 (protein tyrosine phosphatase non-receptor type 11)
- PTTG1 (PTTG1 regulator of sister chromatid separation, securin)
- RACK1 (receptor for activated C kinase 1)
- RAPGEF3 (Rap guanine nucleotide exchange factor 3)
- REST (RE1 silencing transcription factor)
- RNF19A (ring finger protein 19A, RBR E3 ubiquitin protein ligase)
- SLC3A2 (solute carrier family 3 member 2)
- SMAD1 (SMAD family member 1)
- TICAM2 (TIR domain containing adaptor molecule 2)
- TLX2 (T cell leukemia homeobox 2)
- TMED7 (transmembrane p24 trafficking protein 7)
- TMED7-TICAM2 (TMED7-TICAM2 readthrough)
- UBASH3B (ubiquitin associated and SH3 domain containing B)
- VEGFA (vascular endothelial growth factor A)
- ZNRD2 (zinc ribbon domain containing 2)
